microRNA set: L-histidine transmembrane export from vacuole (GO:0089708)
Species: Mus musculus
Database: miEAA, GO Annotations indirect mature

microRNAs (2):
- mmu-miR-24-3p
- mmu-miR-149-5p
